Gene set: desquamative interstitial pneumonia
Species: Homo sapiens
Database: Harmonizome dataset DISEASES Text-mining Gene-Disease Association Evidence Scores
Description: An idiopathic interstitial pneumonia that is characterized by the accumulation of bronchiolocentric alveolar macrophages in alveolar spaces and interstitial inflammation and involves mild bronchiolar fibrosis and chronic inflammation. (Human Disease Ontology, DOID_0050158)
Set type: disease
Association: gene-disease associations from automated text-mining of biomedical literature
Measurement: association by text-mining

Genes (20):
GCSH ABCA3 TNC CCL18 SFTPC PRDX5 SCGB1A1 CTSK PTGER4 TGFB1 THBS1 CCL13 TXN KRT5 MMP7 ICAM1 HMOX1 IL1A TIMP1 LYZ
